# T cell receptor signaling pathway

Organism: Mus musculus
Source: miEAA, KEGG mature

microRNAs (226):
mmu-let-7b-5p, mmu-let-7e-5p, mmu-miR-101a-3p, mmu-miR-103-3p, mmu-miR-105, mmu-miR-106a-5p, mmu-miR-106b-5p, mmu-miR-1187, mmu-miR-1192, mmu-miR-1195, mmu-miR-1197-3p, mmu-miR-1198-5p, mmu-miR-122-5p, mmu-miR-1224-5p, mmu-miR-124-3p, mmu-miR-125a-5p, mmu-miR-125b-5p, mmu-miR-126a-3p, mmu-miR-126a-5p, mmu-miR-129-5p, mmu-miR-1306-5p, mmu-miR-133a-3p, mmu-miR-136-5p, mmu-miR-138-5p, mmu-miR-140-5p,
mmu-miR-141-3p, mmu-miR-142a-5p, mmu-miR-143-3p, mmu-miR-145a-5p, mmu-miR-146a-5p, mmu-miR-146b-5p, mmu-miR-149-5p, mmu-miR-150-5p, mmu-miR-151-5p, mmu-miR-155-5p, mmu-miR-15a-5p, mmu-miR-16-5p, mmu-miR-17-5p, mmu-miR-181a-5p, mmu-miR-182-5p, mmu-miR-185-5p, mmu-miR-188-3p, mmu-miR-1894-3p, mmu-miR-1896, mmu-miR-1898, mmu-miR-190a-5p, mmu-miR-1927, mmu-miR-1936, mmu-miR-1941-3p, mmu-miR-1955-3p,
mmu-miR-199a-3p, mmu-miR-199a-5p, mmu-miR-19a-3p, mmu-miR-19b-3p, mmu-miR-1a-3p, mmu-miR-1b-5p, mmu-miR-200a-3p, mmu-miR-200b-3p, mmu-miR-200c-3p, mmu-miR-203-3p, mmu-miR-205-5p, mmu-miR-208a-5p, mmu-miR-20a-5p, mmu-miR-20b-5p, mmu-miR-210-3p, mmu-miR-2139, mmu-miR-214-3p, mmu-miR-216a-5p, mmu-miR-216b-5p, mmu-miR-223-3p, mmu-miR-24-3p, mmu-miR-26a-5p, mmu-miR-27a-3p, mmu-miR-27b-3p, mmu-miR-290a-5p,
mmu-miR-291a-3p, mmu-miR-291b-3p, mmu-miR-292a-5p, mmu-miR-294-3p, mmu-miR-295-3p, mmu-miR-296-3p, mmu-miR-297a-5p, mmu-miR-297b-3p, mmu-miR-297b-5p, mmu-miR-297c-5p, mmu-miR-298-5p, mmu-miR-29b-1-5p, mmu-miR-29b-3p, mmu-miR-29c-3p, mmu-miR-301b-3p, mmu-miR-302a-3p, mmu-miR-302b-3p, mmu-miR-302d-3p, mmu-miR-3057-3p, mmu-miR-3062-5p, mmu-miR-3064-5p, mmu-miR-3067-5p, mmu-miR-3068-5p, mmu-miR-3074-2-3p, mmu-miR-3077-3p,
mmu-miR-3081-3p, mmu-miR-3085-3p, mmu-miR-3087-3p, mmu-miR-3089-5p, mmu-miR-3093-5p, mmu-miR-3095-5p, mmu-miR-30a-5p, mmu-miR-30b-5p, mmu-miR-30c-5p, mmu-miR-30d-5p, mmu-miR-30e-5p, mmu-miR-31-5p, mmu-miR-3106-5p, mmu-miR-3108-5p, mmu-miR-3110-5p, mmu-miR-324-3p, mmu-miR-326-3p, mmu-miR-329-3p, mmu-miR-330-5p, mmu-miR-331-5p, mmu-miR-338-5p, mmu-miR-339-5p, mmu-miR-340-5p, mmu-miR-342-3p, mmu-miR-342-5p,
mmu-miR-343, mmu-miR-344-3p, mmu-miR-344d-3p, mmu-miR-344e-3p, mmu-miR-344f-3p, mmu-miR-3470b, mmu-miR-3471, mmu-miR-3473a, mmu-miR-3475-3p, mmu-miR-34b-5p, mmu-miR-351-5p, mmu-miR-3572-3p, mmu-miR-362-3p, mmu-miR-362-5p, mmu-miR-369-3p, mmu-miR-374b-5p, mmu-miR-377-3p, mmu-miR-378a-3p, mmu-miR-381-3p, mmu-miR-384-5p, mmu-miR-3968, mmu-miR-3969, mmu-miR-3971, mmu-miR-410-3p, mmu-miR-425-5p,
mmu-miR-451a, mmu-miR-452-3p, mmu-miR-466a-3p, mmu-miR-466a-5p, mmu-miR-466b-3p, mmu-miR-466c-3p, mmu-miR-466d-3p, mmu-miR-466d-5p, mmu-miR-466e-3p, mmu-miR-466e-5p, mmu-miR-466f, mmu-miR-466f-3p, mmu-miR-466f-5p, mmu-miR-466h-5p, mmu-miR-466i-3p, mmu-miR-466i-5p, mmu-miR-466j, mmu-miR-466k, mmu-miR-466l-3p, mmu-miR-466l-5p, mmu-miR-466m-3p, mmu-miR-466m-5p, mmu-miR-466n-3p, mmu-miR-466n-5p, mmu-miR-466o-3p,
mmu-miR-466p-3p, mmu-miR-466p-5p, mmu-miR-466q, mmu-miR-467f, mmu-miR-467g, mmu-miR-491-5p, mmu-miR-495-3p, mmu-miR-499-5p, mmu-miR-5098, mmu-miR-5100, mmu-miR-5101, mmu-miR-511-3p, mmu-miR-5110, mmu-miR-5114, mmu-miR-5125, mmu-miR-5129-5p, mmu-miR-5133, mmu-miR-539-3p, mmu-miR-541-5p, mmu-miR-546, mmu-miR-669a-3-3p, mmu-miR-669a-3p, mmu-miR-669a-5p, mmu-miR-669b-5p, mmu-miR-669c-3p,
mmu-miR-669c-5p, mmu-miR-669f-3p, mmu-miR-669f-5p, mmu-miR-669l-5p, mmu-miR-669m-3p, mmu-miR-669m-5p, mmu-miR-669n, mmu-miR-669o-3p, mmu-miR-669p-5p, mmu-miR-673-5p, mmu-miR-697, mmu-miR-706, mmu-miR-709, mmu-miR-713, mmu-miR-741-3p, mmu-miR-743a-3p, mmu-miR-743b-3p, mmu-miR-758-3p, mmu-miR-770-3p, mmu-miR-7b-5p, mmu-miR-873a-5p, mmu-miR-874-3p, mmu-miR-878-5p, mmu-miR-882, mmu-miR-9-5p,
mmu-miR-93-5p
